EPHA7 (EPH receptor A7)
Homo sapiens, KEA3, HIPPIE library

Content: binding partners from HIPPIE

Interacting proteins (55):
- ABL1 (ABL proto-oncogene 1, non-receptor tyrosine kinase)
- AFDN (afadin, adherens junction formation factor)
- AGAP1 (ArfGAP with GTPase domain, ankyrin repeat and PH domain 1)
- BCAM (basal cell adhesion molecule (Lutheran blood group))
- BORA (BORA aurora kinase A activator)
- CACNG2 (calcium voltage-gated channel auxiliary subunit gamma 2)
- CDC50A (cell division cycle 50 P4-ATPase accessory subunit A)
- CDC50B (cell division cycle 50 P4-ATPase accessory subunit B)
- CDK5 (cyclin dependent kinase 5)
- DUSP18 (dual specificity phosphatase 18)
- DUSP26 (dual specificity phosphatase 26)
- EFNA1 (ephrin A1)
- EFNA2 (ephrin A2)
- EFNA3 (ephrin A3)
- EFNA4 (ephrin A4)
- EFNA5 (ephrin A5)
- EMC1 (ER membrane protein complex subunit 1)
- EPHA10 (EPH receptor A10)
- EPHA2 (EPH receptor A2)
- EPHA3 (EPH receptor A3)
- EPHA4 (EPH receptor A4)
- EPHA5 (EPH receptor A5)
- EPHA7 (EPH receptor A7)
- FGR (FGR proto-oncogene, Src family tyrosine kinase)
- GNB1 (G protein subunit beta 1)
- HCK (HCK proto-oncogene, Src family tyrosine kinase)
- HERC2 (HECT and RLD domain containing E3 ubiquitin protein ligase 2)
- HSPA5 (heat shock protein family A (Hsp70) member 5)
- IARS2 (isoleucyl-tRNA synthetase 2, mitochondrial)
- IL17RB (interleukin 17 receptor B)
- IL17RC (interleukin 17 receptor C)
- LCK (LCK proto-oncogene, Src family tyrosine kinase)
- LNX1 (ligand of numb-protein X 1)
- LNX2 (ligand of numb-protein X 2)
- LRRIQ1 (leucine rich repeats and IQ motif containing 1)
- MAP1LC3A (microtubule associated protein 1 light chain 3 alpha)
- MBLAC2 (metallo-beta-lactamase domain containing 2)
- MRAP2 (melanocortin 2 receptor accessory protein 2)
- MTMR14 (myotubularin related protein 14)
- NID2 (nidogen 2)
- NPTX1 (neuronal pentraxin 1)
- OAF (out at first homolog)
- PC (pyruvate carboxylase)
- PICK1 (protein interacting with PRKCA 1)
- RPL23 (ribosomal protein L23)
- SMOC1 (SPARC related modular calcium binding 1)
- STYX (serine/threonine/tyrosine interacting protein)
- TMEM216 (transmembrane protein 216)
- TMPRSS11B (transmembrane serine protease 11B)
- TMX1 (thioredoxin related transmembrane protein 1)
- TUBA4A (tubulin alpha 4a)
- UBR2 (ubiquitin protein ligase E3 component n-recognin 2)
- WNT5A (Wnt family member 5A)
- YES1 (YES proto-oncogene 1, Src family tyrosine kinase)
- ZNF267 (zinc finger protein 267)
